Pathway: Beta oxidation of hexanoyl-CoA to butanoyl-CoA
Species: Rattus norvegicus
Database: Reactome, Enrichment Map gene sets
Identifier: 10184123
Note: members projected from human orthologs

Genes (5):
Echs1, Hadha, Hadhb, Hadh, Acads
